EPN1 (Homo sapiens): relations recorded in MSigDB transcription factor motif sets

EPN1 has its expression controlled by AR; ELK1; ETS1; FOXF2; FOXI1; FOXL1; FOXO4; GABPA; GABPB1; GABPB2; HNF1A; IRF8; MAZ; MEF2A; PPARA; SP1; STAT1; STAT2; VDR.